Organism: Homo sapiens
Source: Human Phenotype Ontology gene annotations

Genes with this phenotype in their diseases (1):
- FDFT1 (farnesyl-diphosphate farnesyltransferase 1): squalene synthase deficiency (OMIM:618156)

Phenotype: Elevated circulating methylsuccinic acid concentration
Increased concentration of methylsuccinic acid in the blood circulation.
Identifier: HP:0033146
Parent terms: is a Abnormal circulating dicarboxylic acid concentration
